decreased mitochondrial size
Mus musculus, Mouse Genome Informatics, Mammalian Phenotype annotations of single-gene genotypes

reduced size of the cellular organelles responsible for energy production

Identifier: MP:0011631
Synonyms: decreased mitochondria size; reduced mitochondria size; reduced mitochondrial size; small mitochondria
Parent terms: is a abnormal mitochondrial morphology

Genes whose perturbation gives this phenotype (16):
- Ostn (osteocrin): Ostn<tm1.1Geno>/Ostn<tm1.1Geno> PMID:26668395
- Hoxa11os (homeobox A11, opposite strand): Hoxa11os<em1Kaf>/Hoxa11os<em1Kaf> PMID:37494932
- Pus1 (pseudouridine synthase 1): Pus1<tm1.1Mdf>/Pus1<tm1.1Mdf> PMID:27197761
- Ndufs6 (NADH:ubiquinone oxidoreductase core subunit S6): Ndufs6<Gt(AR0138)Wtsi>/Ndufs6<Gt(AR0138)Wtsi> PMID:22474353
- Pla2g6 (phospholipase A2, group VI): Pla2g6<tm1.1Hlw>/Pla2g6<tm1.1Hlw> PMID:30088174
- Micu2 (mitochondrial calcium uptake 2): Micu2<Gt(OST409343)Lex>/Micu2<Gt(OST409343)Lex> PMID:29073106
- Serac1 (serine active site containing 1): Serac1<em1Bcgen>/Serac1<em1Bcgen> PMID:35235340
- Cacna1s (calcium channel, voltage-dependent, L type, alpha 1S subunit): Cacna1s<tm1.1Arte>/Cacna1s<tm1.1Arte> PMID:26965373
- mt-Tl1 (tRNA leucine 1, mitochondrial): mt-Tl1<m1Jiha> PMID:35998911
- Atpaf1 (ATP synthase mitochondrial F1 complex assembly factor 1): Atpaf1<em1Cya>/Atpaf1<em1Cya> PMID:34375736
- Mirc33: Mirc33<tm1.1Wtsi>/Mirc33<tm1.1Wtsi> PMID:30346946
- Atp5if1 (ATP synthase inhibitory factor subunit 1): Atp5if1<em1Jpy>/Atp5if1<em1Jpy> PMID:34221868
- Chchd2 (coiled-coil-helix-coiled-coil-helix domain containing 2): Chchd2<tm1Noha>/Chchd2<tm1Noha> PMID:33631794
- Vps35 (VPS35 retromer complex component): Vps35<tm1.1Hlw>/Vps35<+> PMID:33257649
- Fxn (frataxin): Fxn<em8Lutzy>/Fxn<em8Lutzy> PMID:32586831
- Prkn (parkin RBR E3 ubiquitin protein ligase): Prkn<tm1Shn>/Prkn<tm1Shn> PMID:23152496
